# ABplpap

Organism: Caenorhabditis elegans
Source: Alliance of Genome Resources curated wild-type expression

embryonic cell

Genes expressed here (4):
- elt-6 (Transcription factor elt-6): (Nematoda Life Stage, in situ reporter) PMID:11532911
- egl-18 (Putative transcription factor egl-18): (Nematoda Life Stage, in situ reporter) PMID:11532911
- pes-1 (Forkhead box protein pes-1): (Nematoda Life Stage, in situ reporter) PMID:8162851
- ten-1 (EGF-like domain-containing protein;Teneurin-1;Tox-GHH domain-containing protein): (Nematoda Life Stage, in situ reporter) PMID:15936327

Identifier: WBbt:0006152
Parent terms: is a embryonic cell
